Organism: Mus musculus
Source: DIANA-TarBase v9

Targets supported by HITS-CLIP (1):
Tmbim6

microRNA: mmu-miR-1956
